Organism: Homo sapiens
Source: Harmonizome dataset DisGeNET Gene-Disease Associations
Set type: disease
Association: gene-disease associations curated from genetic association studies
Measurement: genetic association by data aggregation from genome-wide association and other genetic association studies

Genes (279):
ABCB1, ABCE1, ABL1, ACP3, ACTB, ACTN4, ACTR2, ADA, ADK, ADO, ADSL, AICDA, AIRE, AK2, ALB, AMACR, ANGPTL2, ANXA2, APBB1IP, ASAP1, ASAP2, ATM, ATN1, B2M, BCL11B,
BCL2, BCL6, BTK, C1QBP, CALCA, CAMP, CARD11, CARD9, CASP3, CCDC54, CCN1, CCND1, CCND2, CCR5, CD19, CD247, CD28, CD34, CD38, CD3D, CD3E, CD3G, CD40, CD40LG, CD82,
CDH17, CDH3, CDK2, CDK4, CDKN2A, CEACAM3, CEACAM5, CEACAM7, CER1, CHD7, COL18A1, CORO1A, CSF2, CSF3, CTCF, CTLA4, CTPS1, CXCL12, CXCL14, CXCR2, CXCR4, CYBB, CYP2J2, DCLRE1A, DCLRE1C,
DHFR, DMD, DOCK2, DOCK8, DPP4, E2F1, EBI3, EMP2, ENG, ENTPD1, EPCAM, EPHA2, EPHA3, ERBB2, EXTL3, F3, F9, FN1, FOXM1, FOXN1, FOXP3, FUT1, GHR, GPC5, GPT,
HIF1A, HIF3A, HLA-B, HLA-C, HPCA, HPGD, HPSE, IER3, IFNA1, IFNA13, IFNAR2, IFNG, IKBKB, IL10, IL15, IL18, IL18R1, IL1B, IL2, IL21, IL21R, IL22, IL23A, IL2RA, IL2RB,
IL2RG, IL3, IL4, IL6, IL7, IL7R, IL9, INA, ITGAV, ITGB3, ITPA, JAK2, JAK3, KLF4, KLK3, KLK6, KRT20, LAT, LBR, LCK, LDHC, LDLR, LDLRAP1, LGALS1, LGR5,
LIG4, LMNA, LRP5, LTF, MELTF, MIA, MLANA, MME, MMP1, MMP13, MMP14, MMP9, MPL, MRPS30, MS4A1, MTA2, MTHFD1, MTHFD1L, MTPAP, MUC1, MYC, MYD88, MYH7, MYO1E, MYOC,
NBN, NCAM1, NCF1, NHEJ1, NLRP2, NLRP3, NME1, NNMT, NOD1, NOTCH1, NT5C2, NT5E, ORAI1, OTC, PACC1, PAEP, PAPOLA, PAPPA, PARP1, PAX1, PCNA, PDAP1, PDHX, PDLIM7, PDPN,
PDX1, PECAM1, PGM3, PHB2, PIK3CA, PIK3CB, PIK3CD, PIK3CG, PIK3R1, PKIG, PLAU, PNP, POTEF, POU1F1, PPARG, PRKDC, PRM3, PRMT6, PROM1, PSG2, PSMA6, PTEN, PTGS2, PTPRC, RAC2,
RAG1, RAG2, RASGRP3, RASSF1, REG3A, RET, RFXAP, ROBO1, RPS19, RTL1, SLC20A1, SLC46A1, SMN1, SOAT1, SOX1, SP110, SPA17, SPARC, SRGN, STAT1, STAT3, STAT5A, STAT5B, STIM1, STMN1,
SYK, TAPBP, TBC1D9, TBX1, TCN2, TEK, TFRC, TGFB1, TGFBR1, THRB, THY1, TLR2, TNF, TNFRSF12A, TNFSF13B, TP53, TP63, TTC7A, TUSC2, TWSG1, TYRP1, UROD, VEGFA, VIM, VTN,
WDTC1, XRCC4, XRCC5, ZAP70

Gene set: Severe Combined Immunodeficiency
A combined T cell and B cell immunodeficiency that is caused by a defect in several genes encoding for B and T lymphocytes resulting in individuals with non-functional immune systems. (Human Disease Ontology, DOID_627)
Link: https://www.disgenet.org/browser/0/1/0/C1832322
